response to decreased oxygen levels
Canis lupus familiaris, Gene Ontology annotations

Any process that results in a change in state or activity of a cell or an organism (in terms of movement, secretion, enzyme production, gene expression, etc.) as a result of a stimulus reflecting a decline in the level of oxygen.

Identifier: GO:0036293
Synonyms: response to lowered oxygen levels
Parent terms: is a response to oxygen levels
Child terms with annotated genes: response to hypoxia (86); cellular response to decreased oxygen levels (46); response to oxygen-glucose deprivation (1)
Aspect: biological process
Evidence codes: IEA electronic annotation

Genes annotated directly (2):
- NPPC (natriuretic peptide C): involved in, IEA
- TRPC2 (transient receptor potential cation channel subfamily C member 2): involved in, IEA

Further genes annotated to more specific terms (86):
- ACAA2 (acetyl-CoA acyltransferase 2)
- ADA (adenosine deaminase)
- ADO (2-aminoethanethiol dioxygenase)
- AJUBA (ajuba LIM protein)
- ALAS2 (5'-aminolevulinate synthase 2)
- ALKBH5 (alkB homolog 5, RNA demethylase)
- ANGPT4 (angiopoietin 4)
- AQP1 (aquaporin 1)
- ARNT (aryl hydrocarbon receptor nuclear translocator)
- ASCL2 (achaete-scute family bHLH transcription factor 2)
- ATF2 (activating transcription factor 2)
- BAD (BCL2 associated agonist of cell death)
- BBC3 (BCL2 binding component 3)
- BNIP3 (BCL2 interacting protein 3)
- CBFA2T3 (CBFA2/RUNX1 partner transcriptional co-repressor 3)
- CHRNA4 (cholinergic receptor nicotinic alpha 4 subunit)
- CHRNB2 (cholinergic receptor nicotinic beta 2 subunit)
- CIAO3 (cytosolic iron-sulfur assembly component 3)
- CITED2 (Cbp/p300 interacting transactivator with Glu/Asp rich carboxy-terminal domain 2)
- CLDN3 (claudin 3)
- COXFA4L2 (cytochrome c oxidase hypoxia associated subunit FA4L2)
- DDIT4 (DNA damage inducible transcript 4)
- EGLN1 (egl-9 family hypoxia inducible factor 1)
- EGLN2 (egl-9 family hypoxia inducible factor 2)
- EGLN3 (egl-9 family hypoxia inducible factor 3)
- EGR1 (early growth response 1)
- EP300 (E1A binding protein p300)
- EPAS1 (endothelial PAS domain protein 1)
- FABP1 (fatty acid binding protein 1)
- FAM162A (family with sequence similarity 162 member A)
- FUNDC1 (FUN14 domain containing 1)
- GATA6 (GATA binding protein 6)
- HIF1A (hypoxia inducible factor 1 subunit alpha)
- HIF3A (hypoxia inducible factor 3 subunit alpha)
- HMOX2 (heme oxygenase 2)
- HYOU1 (hypoxia up-regulated 1)
- ITPR2 (inositol 1,4,5-trisphosphate receptor type 2)
- KCNMA1 (potassium calcium-activated channel subfamily M alpha 1)
- LIMD1 (LIM domain containing 1)
- LMNA (lamin A/C)
- LONP1 (lon peptidase 1, mitochondrial)
- MDM4 (MDM4 regulator of p53)
- MMP2 (matrix metallopeptidase 2)
- MT-III (transcription initiation factor TFIID subunit 4)
- MTOR (mechanistic target of rapamycin kinase)
- MYOCD (myocardin)
- NDRG1 (N-myc downstream regulated 1)
- NFE2L2 (NFE2 like bZIP transcription factor 2)
- NGB (neuroglobin)
- NKX3-1 (NK3 homeobox 1)
- NOP53 (NOP53 ribosome biogenesis factor)
- NOS1 (nitric oxide synthase 1)
- NOTCH1 (notch receptor 1)
- OPRD1 (opioid receptor delta 1)
- P4HB (prolyl 4-hydroxylase subunit beta)
- PDK1 (pyruvate dehydrogenase kinase 1)
- PDK3 (pyruvate dehydrogenase kinase 3)
- PGF (placental growth factor)
- PGK1 (phosphoglycerate kinase 1)
- PIN1 (peptidylprolyl cis/trans isomerase, NIMA-interacting 1)
- PINK1 (PTEN induced kinase 1)
- PLEKHN1 (pleckstrin homology domain containing N1)
- PLOD2 (procollagen-lysine,2-oxoglutarate 5-dioxygenase 2)
- PMAIP1 (phorbol-12-myristate-13-acetate-induced protein 1)
- PML (PML nuclear body scaffold)
- RGCC (regulator of cell cycle)
- RYR1 (ryanodine receptor 1)
- SFRP1 (secreted frizzled related protein 1)
- SLC8A3 (solute carrier family 8 member A3)
- SMAD4 (SMAD family member 4)
- SRF (serum response factor)
- TERT (telomerase reverse transcriptase)
- TGFB1 (transforming growth factor beta 1)
- TGFB2 (transforming growth factor beta 2)
- TGFB3 (transforming growth factor beta 3)
- TH (tyrosine hydroxylase)
- TM9SF4 (transmembrane 9 superfamily member 4)
- TWIST1 (twist family bHLH transcription factor 1)
- UCP2 (uncoupling protein 2)
- USF1 (upstream transcription factor 1)
- VEGFA (vascular endothelial growth factor A)
- VEGFB (vascular endothelial growth factor B)
- VEGFC (vascular endothelial growth factor C)
- VEGFD (vascular endothelial growth factor D)
- WTIP (WT1 interacting protein)
- ZFP36L1 (ZFP36 ring finger protein like 1)
